Organism: Aspergillus nidulans FGSC A4
Source: Gene Ontology annotations
Aspect: molecular function
Evidence codes: IBA biological aspect of ancestor; IEA electronic annotation; ISS sequence or structural similarity

Genes annotated directly (1):
- AN2882: enables, IBA; IEA; ISS

GO term: homoserine dehydrogenase activity
Catalysis of the reaction: L-homoserine + NADP+ = L-aspartate-4-semialdehyde + NADPH + H+.
Identifier: GO:0004412
Parent terms: is a oxidoreductase activity, acting on the CH-OH group of donors, NAD or NADP as acceptor
